Set: Lip And Oral Cavity Carcinoma
Species: Homo sapiens
Database: Harmonizome dataset DisGeNET Gene-Disease Associations
Link: https://www.disgenet.org/browser/0/1/0/C0220641
Set type: disease
Association: gene-disease associations curated from genetic association studies
Measurement: genetic association by data aggregation from genome-wide association and other genetic association studies

Genes (668):
CD44, ADH1C, WT1, TCF7L2, SOD2, NHERF2, CTAG1A, ANXA5, DEFB4A, CSF3, NOTCH3, HDAC2, TFRC, MYO1B, RAB2A, LOXL2, FOXO3, LTO1, NFATC2, TGFBR2, BMP4, LGALS3, AKR1A1, PTEN, POLRMT,
PIWIL2, SIAH2, ADAM17, CYP2E1, IL13, CCL2, CHAF1A, ETV6, UMOD, SOCS3, CDK2AP1, APC, FUT1, HSP90AA1, PARP1, XRCC1, TMEFF2, MXI1, ADAR, WWOX, MMP2, IL1B, ATP6V1C1, DDX60, PRDX1,
CDKN2A, COL10A1, KDM5B, RASSF5, CXCL14, DAPK1, BCL3, COL11A2, SMIM10L2A, SMAD3, TP63, TP53, BBC3, S100B, SLC25A3, MAPK8, CD247, SETD2, IL6, MTA2, SDC1, CALCR, MMP9, MAPK14, ABO,
PIK3CD, IL2, APOBEC3A, MAP2K7, S100A7, MAU2, PLA2G1B, PAX1, GALR1, CASP9, KLK4, BRAF, CYP2D6, PTGS1, GSR, MTOR, GSTK1, EXO1, PDLIM5, CDKN1B, ERCC2, TLR3, GSTM1, BAG2, RAD17,
GDF15, CYP17A1, MT-CO1, GP1BA, EPHX1, PRKAA1, HLA-DQA1, BUB1B, FAT1, LGALS1, PTP4A3, HSPD1, CTHRC1, CTSB, WNT3A, UBE2S, DNAJB7, EZH2, STATH, OAZ1, AGT, FAS, TPTEP2-CSNK1E, CCNG2, ST8SIA4,
HSPA4, CELF1, GOPC, MDM4, F2, AGR2, ING5, NNMT, PDPN, CASP4, GSTM3, PPARG, VDR, LEP, PLB1, ANOS1, IRS1, MCM2, KLF2, CTNND1, S100A9, CCNH, SLIT2, KRT13, MMP7,
GRHL2, PPP2R5A, GNA12, DSPP, MRC1, CYP1A2, WIF1, FOXP3, ANAPC10, SYT12, FHL1, CASP8, VAMP8, PSMD9, NOS3, YWHAZ, PLAU, PCNA, IL23A, ATG16L1, DCN, CRYAB, DCTN3, MMP8, XRCC3,
SEPTIN1, PIN1, SLPI, PDCD4, ACTR2, KLF5, RABL3, GEMIN2, LILRB1, TNFSF11, WEE1, GRM5, NRBP1, HLA-DQA2, AR, CDK4, EGF, SLC2A1, HOXA9, MBD2, THOP1, IKBKB, LOC102724560, UVRAG, GDE1,
ANGPT1, VEGFC, IGF2, CIP2A, STIM1, KRT5, PCBP2, F5, MMP25, KLK13, ZNF639, MYC, GLI2, DDR1, WNT1, TGFB1, DCTN4, MMP20, SLC12A9, ABCB1, HLA-A, ERCC6, AXIN1, RELA, TBC1D9,
ANP32A, MCC, F3, APEX1, NFE2L2, XRCC5, VEGFA, TSPO, TNF, MET, PPARA, EPHB2, CLPTM1L, POLG2, AGER, DICER1, SERPINB5, GLS, PROM1, DACH1, TLR9, FGF3, CKAP4, DCC, TERF2,
PIM1, IRF6, EGFR, MTMR3, CASP3, CXCR2, DSG3, INTS2, NUF2, HPGDS, SIRT1, CAT, CD80, HPSE, ALDH1A1, CRP, SEMA3A, TMED7, PTPRZ1, SLCO6A1, ACTB, XPA, HDAC9, EYA4, MTHFR,
CAVIN2, MDM2, KRT17, DPAGT1, SLC16A4, NOTCH1, IGF2R, SMIM10L2B, VIM, HAS3, LTA, CPB2, IL10, MT-CO2, SMAD4, TM7SF2, MAPK3, CXCR3, MMP13, MSH2, POSTN, PIK3CA, FOXI2, LIG4, CXCL12,
CXCL8, BEX4, PRKAA2, THBS2, MOK, DDX3X, GTF2H1, MFAP1, LTB, KIF4A, LCN2, KLF6, LAMC3, GSTA1, CDC20, PER2, SMAD7, C6orf141, PDCD1, LASP1, PHLDA1, SSRP1, PTK2B, CCL3, HOXB7,
TNFRSF10B, TWIST1, FLT1, NFKB1, ZNF582, SGSM3, GABPA, TRPV1, VIP, SAMD4A, FHIT, OGG1, CSF2, CD86, PLK1, IFITM1, SIRT3, ISG15, HOXA10, CASP7, CXCL1, CTSL, RASSF1, EZR, NGFR,
SERPINA5, WNK1, PTPRR, FOXN3, LGALS3BP, NOP2, CYP1A1, CNTN4, GADD45A, SEMA3C, PLG, COX8A, CXCR4, RASGRP3, NUP62, ATP2A2, NFKBIA, KLF4, S100A14, MMP3, TRAF6, PDCD7, CCR5, IL4, BCL2L2,
CD274, HSF1, FASLG, ERBB2, RASA1, LEPR, DEFB4B, SP1, SLC16A3, EP300, CTLA4, SOX2, LRG1, TMOD1, CD68, TNFRSF1B, FADS1, MLH1, KMT2D, ERCC4, BECN2, ANXA10, N4BP2L1, COL4A3, TICAM2,
CHAF1B, CYP27B1, RRAS2, STOML2, HBP1, SEMA4D, MYCL, KDM1A, ZEB2, PTPA, VHL, IGFBP3, LCP1, HMGCS2, HLA-DQB1, BTG3, PABPN1, HRAS, HBB, ECT2, S100A2, IL12B, IL7, MIEN1, TNFRSF1A,
TLR2, SERPINE1, SNTB1, CCND1, GSTM2, COX5A, GGCT, RIN1, BID, GIMAP7, GPRC5A, FUT8, ADM, NPM1, HSPG2, AURKA, GORASP1, SIRPA, MCL1, RAB25, PTHLH, NAT2, KIF11, DSP, CSNK1E,
ANGPTL3, CP, STAT3, ZNRD2, PAK1, DKK3, CHI3L1, XRCC6, TMED7-TICAM2, ROS1, NSUN5, TBPL1, SQSTM1, DCTN6, NHS, CDH1, IFNG, RXRB, OAS2, GSTP1, ELAVL1, CD82, PTX3, FILIP1L, SSR1,
TP73, WNT11, RNF139, KHDRBS1, CD163, GAL, ATG10, STAT5A, WNT10B, KMT2B, LPAR3, MMP1, MCAM, STAG2, CXCL9, BRD8, HGF, AKT1, APRT, BUB3, PIK3CB, CCL18, PTPN11, SCAF11, PIK3CG,
HBEGF, TERT, HNRNPU, TNFSF10, MSH6, FAP, MAD2L1, MMP10, CD36, DEPDC1B, IFI27, RPE65, CCL5, NRP1, CDKN1A, AXIN2, ALB, AVP, RUNX3, ARHGAP24, CASP1, HTRA3, HOXB5, JUN, FUT2,
TIMP2, ABCE1, AICDA, SPP1, ACE, TGFBR1, CYBA, XRCC4, POU5F1, FOXO1, DST, GRIK2, FABP5, CDK1, CENPN, ADAMTS14, CCND2, SMARCA1, LPCAT1, RARB, TACSTD2, BCL2, PTRH2, DPP4, TGFA,
CDCA3, CXCL13, CTNNB1, LONP1, TAFAZZIN, RGMA, DAGLA, SYT1, ETV4, NME4, OPRM1, CTAG1B, CAV1, AKR1B1, ADORA2B, ATM, PREX2, ANGPTL2, NELL1, PSME3, PPIG, SFRP2, CYP24A1, ADAM9, BSG,
FBLIM1, CIB1, HDGF, NANOG, HAS2, CBS, CD47, DSC1, CEMIP, XRCC2, CD83, HAX1, CYP4F3, NAA25, AQP3, ST3GAL2, INS, MMP14, ALCAM, RBMX, UNC93B1, MMRN1, GSTT1, TIMP3, GDF10,
ANKRD17, THBD, CTTN, IGSF1, CARM1, IL23R, MTNR1A, PBK, MAP1LC3B, SND1, MAPK1, SLC7A11, CYP2A6, UNC13C, XBP1, HIF1A, EDNRB, SMR3B, AHRR, PSMD10, GMNN, PENK, CCN2, CLOCK, GPN1,
CCR2, DNMT3B, ST3GAL3, CCL4, TRAM2, NDRG1, MMP11, MGMT, S100A1, BMI1, TRIT1, ETS1, DKK1, ALOX5, FBXW7, ICAM1, FN1, HMOX1, RECK, PLAUR, SMARCA4, STAT5B, PTGS2, PAEP, MIA,
ATG2B, ESM1, BIRC5, DDIT3, MUC1, CD14, MED15, MALT1, PRKAB1, NR1H2, TNC, GLUL, CA9, AHR, MSN, BCAR1, IL18, CPOX
